# anemia

Organism: Homo sapiens
Source: Harmonizome dataset GWASdb SNP-Disease Associations
Set type: disease
Association: gene-disease associations by manual GWAS curation
Measurement: genetic association by data aggregation from genome-wide association and other genetic association studies

A reduction in the number of circulating erythrocytes or in the quantity of hemoglobin. (Experimental Factor Ontology, EFO_0004272)

Genes (220):
ITPA, TTK, ERAP1, HK1, APOBEC3B, WNK1, BCAT2, ARHGDIB, ERGIC1, PDCD11, CALHM2, SSR1, TLCD3A, GEMIN4, EBI3, PRCP, TMPRSS6, HFE, FN3KRP, GCK, ABCB11, TF, PRKAG2, PRKCE, CDKAL1,
ANK1, G6PC2, MYO9B, SPTA1, ATP11AUN, CRIPT, YKT6, MPST, SLC30A8, ATP6V1E2, TCF7L2, CMTM8, SMAD1, SULT1C5P, HPCAL1, ALX4, IFTAP, UBN1, MAEL, LOC643339, PPL, EPAS1, PSD3, OCA2, PNMA2,
HGF, PDGFRL, PIGF, SDHAP3, GYPC, OLAH, UNC13A, CAMKMT, GRXCR1, CAB39L, GALNS, TCF7L1, ASPDH, CACNA1C, WDR7, NUP35, NFASC, PARVB, PRDM16, BABAM2, CEP128, BANK1, ADH4, UNQ6494, CSF3R,
FSTL4, ARHGAP15, PALLD, CHADL, OTULIN, NOSTRIN, AGAP1, L3MBTL2, PACRG, CSMD1, RBFOX1, RGS21, DUSP19, ASB2, DMRT1, MBNL2, PCCA, DLG2, MYO3B, LOC339529, PHTF2, CD200R1, EXT2, CLVS1, GRIK2,
PPFIBP2, WNT3, TRHDE, CWC22, OTX2-AS1, CRTAC1, MYRIP, NRG3, DAO, MDGA2, OSBPL6, ZNF652, MECOM, SERGEF, GLDC, SULT1C4, USH2A, RETREG1, CASP3, NELL1, ACVR1B, OR2L13, IGF2BP3, TAFA5, NBEA,
CLSTN2, PTPRD, TNIK, OTOG, SLC16A9, NRIP1, DPYSL2, EPHA7, LHPP, CFAP251, NPM2, ARSB, KCNQ3, FAM171A1, GLYR1, AVL9, EP300, CTBP2, HDAC4, DGKB, THSD4, ATP6V1B2, LINC00578, ENTPD3, CEP63,
ANO6, FBLN2, ASTN2, GPC6, FRMD4A, LOC100507424, NRXN1, ATXN8OS, ADH7, PIGB, CCDC138, DUOXA1, IQSEC3, HACE1, ABCB1, CTNNA2, IGF1R, DUOX2, FSTL5, GSDMC, OSBPL5, LTA, GLIS3, MAP7, KDM4B,
ZNF804B, NT5DC3, TMEM132D, CDCP1, GABBR2, PDE4D, UBTD1, DAGLB, RAB27A, DEPDC1B, KCNH5, SLC45A2, NFATC4, CRPPA, ARL15, SOCS5, MINDY4, FREM2, RPL34, PDE7B, FAT3, FAM161A, ITPR2, DTX3L, CFH,
FGFR2, URB1, C5, B3GAT2, ADRA1A, SLC4A7, RANGAP1, PHF21B, RYR2, NUDT3, WHRN, TLL1, ASRGL1, SGCD, SORD, CDH22, TRAPPC9, POU2F3, MOV10L1, CCT4

Link: http://jjwanglab.org/gwasdb/gwasdb2/gwasdb2/go_trait/DOID:2355
